# PIRENZEPINE

Organism: Homo sapiens
Source: Harmonizome dataset DGIdb Drug Targets 2026
Set type: drug
Association: protein-drug associations by data aggregation and curation
Measurement: association by data aggregation

Genes (9):
- TAS2R9 (taste 2 receptor member 9)
- CHRM1 (cholinergic receptor muscarinic 1)
- CHRM5 (cholinergic receptor muscarinic 5)
- CHRM4 (cholinergic receptor muscarinic 4)
- CHRM2 (cholinergic receptor muscarinic 2)
- CHRM3 (cholinergic receptor muscarinic 3)
- DRD1 (dopamine receptor D1)
- CYP2D6 (cytochrome P450 family 2 subfamily D member 6 (gene/pseudogene))
- EHMT2 (euchromatic histone lysine methyltransferase 2)

Link: https://dgidb.org/results?searchType=drug&searchTerms=PIRENZEPINE
